preweaning lethality
Mus musculus (genes given as human orthologs), Harmonizome dataset MPO Gene-Phenotype Associations

death anytime between fertilization and weaning age (Mus: approximately 3-4 weeks of age) (Mammalian Phenotype Ontology, MP_0010770)

Link: http://www.informatics.jax.org/searches/Phat.cgi?id=MP:0010770
Set type: phenotype
Association: gene-phenotype associations from phenotyping studies of knockout mice
Measurement: association by various assays depending on phenotype

Genes (2915):
PANK2, SLC2A8, JPH2, VAMP8, ACTN4, NR2F2, ARAP3, NPRL3, HOXA2, CYP26B1, CTNNA2, AATF, MESP2, VCL, VPS18, HGS, GRK2, EIF3M, TNNT2, BUB1, BRD2, RGMA, GJC1, FAT4, SF1,
ALPL, TSFM, ECEL1, ANGPTL6, TP53, RAP1A, MAP3K12, C1GALT1, JAM3, M6PR, POLR3G, PSMG1, FOXI1, CFL2, SLC23A2, WDR35, LFNG, ANO1, EZR, DSCAML1, RAD51, LRRK2, SPTB, TBX4, CLPP,
MCPH1, ATG4B, MMP14, GDNF, SMARCE1, DACT1, ADARB1, MEN1, NCOR1, PRDM6, HOXA1, HAND1, HSD3B7, TWIST1, NEO1, GNAL, WDR19, EMG1, PRRX1, DDAH1, NDN, PHACTR4, NUP155, ROBO1, PDCD2,
MED22, ALDH18A1, MYO18B, THBS1, CEP41, ATP1B2, ARL13B, TMOD3, SGPP1, EEF2, PROKR2, DZIP1, STIL, PKD1L1, FDFT1, GHR, KMT2C, CCN3, UPF2, ESRRB, ACVR2A, EDN2, TUT4, CLCF1, ZFP36L1,
HMGCL, ADRB1, SMAD5, DMXL2, RAPGEF2, TMTC3, WEE1, TOR1A, MEG3, PAXIP1, CASP8, PFKFB3, DUSP6, USP7, ACTR3, DCTN5, VPS51, EXOC6, SERPINH1, ARID4A, ARID5B, MFN1, TMOD1, ANP32B, MFSD2A,
TNIP1, PDPN, MAFB, SYNJ1, FSHR, GJA5, TCOF1, RET, SHANK2, PARD3, NGRN, MEST, MNT, PRKAB1, RMI1, FLT1, NFE2L1, EDA, KMT5A, SPTLC1, SSRP1, SLITRK1, AVP, AHR, VEZF1,
TGFBR1, FANCL, CACNA1A, EVC, WDR1, RAD23B, STX1A, CELSR1, OVOL2, ATXN1L, MAPK14, ERBB2, MYSM1, CCT3, PSAT1, STXBP2, EIF2S1, GEMIN2, F10, ZNF148, NCAPG2, JAG1, MSI2, PRPF19, ROCK1,
GPR4, ID2, TBX22, ADAM23, NRG2, AQP5, EVC2, CBX4, CTSV, SCNN1G, EGFL7, ELAVL1, GFM1, SPRY1, BIN1, DPP9, MAP4K4, MSGN1, PDHA1, ACKR3, CPT1B, ZFR, CLDN7, TCF21, RFX1,
KIF20B, ATOH8, ADGRG6, KCNJ1, HOPX, TSHZ3, PKD1, CCNF, TRPC4AP, PPARD, JAK1, GNAQ, POSTN, POLG2, GPHN, CFC1, DMTF1, CCND1, B4GALT1, ATOH1, BRPF3, CREB5, NIPBL, DDX11, SETD2,
CDK11A, NEB, ETV2, CUL4B, FHOD3, KAT6A, HMGN1, DHX58, POMGNT1, CDC20, LNPK, LRRK1, RLIM, ITGB2, USP1, CDK7, LIPI, ATP6AP1, LIMS1, ITGB1BP1, UROS, GLDC, KLF6, TMEM161B, RALA,
RBM19, CCNB2, TTC7A, DNM2, XDH, MAN1A2, NCAM1, GLI2, TGS1, OPA1, POT1, SCN5A, WWTR1, ACHE, LPCAT1, NKX1-1, DLD, TTN, CALR, NRXN3, DPH1, OTP, FGL2, PTHLH, RPSA,
MCM6, HLX, KCMF1, DIDO1, SMCHD1, EBP, SEC23A, LPAR4, PRKAR1A, RASA3, WNT11, ODC1, BUB3, MACF1, MEOX2, BECN1, CUL1, GSK3B, HOXA5, EFNB1, UPK2, GPC3, PRICKLE1, CBX2, FADD,
IFT80, ANKRD17, CTNNB1, DUSP16, RFK, TENM4, BRAP, PCCA, EHD1, KRT8, SMG1, BRK1, GLE1, SF3B2, RMRP, BMPR2, PORCN, NRDC, ST14, LDB1, FLT4, RESP18, KIF26B, SPIN1, DDX17,
DAD1, JPH1, PFN1, MNX1, ARIH2, SCHIP1, SLC7A10, HGF, CYP51A1, CARM1, MLPH, TBX3, MYO1E, INPP4A, TERF2, TBK1, STK40, ASIP, RORA, IFT54, DPH3, RSPO2, SLC25A26, GNB5, OED,
ETS2, GSX1, INTS6, PAK2, ASF1A, BRD8, PMM2, LAMTOR2, SMAD4, RBX1, DOK7, SKIC2, MCOLN3, KRAS, DYNC2H1, TPM1, RGS14, SMARCC1, NFASC, DLX2, PDIA3, PIP4K2B, NRDE2, AP3D1, PRSS8,
STRBP, INTS2, CDX2, PPARG, LRPAP1, OTX1, CADPS, MDM2, EIF2S2, RAMP2, PELO, ESRRG, FGF4, ICMT, NUAK2, MED24, TDG, SOX3, IKZF2, MPI, MCL1, NACA, CNR1, TFB1M, BAP1,
SLC7A7, PODXL, MEP1B, MLST8, LMO7, GFI1B, STAC3, NUP214, KCNA1, NOTCH2, ASXL2, MUSK, PPP1CB, NR3C1, REC8, SUPV3L1, CACNA1C, PCK1, LATS2, FREM1, TPX2, IMPDH2, CASR, TYRP1, SCO2,
BPNT2, LIN28A, SMAD6, SSR3, DLC1, DPY30, SETDB1, BMP4, LDB3, SCN1A, FKBP1A, S100A4, YY1, CUX2, MAGOH, SEC24B, PDGFRB, TGFBR3, SLC31A1, DAZAP1, MTERF3, GBX2, SKI, PHF13, ERCC2,
GDF3, ENG, VHL, ALKBH4, ANO6, SLC12A1, FOXD1, ERRFI1, TKT, CDC6, ASCL2, MAX, CLDN5, GDF6, SUPT7L, PLXNB2, MKKS, RERE, MYBBP1A, CHM, EMX2, CHEK1, PDGFA, CTNNBIP1, CNPY3,
TXNRD2, NCKAP1, PISD, FOXA1, BMP1, ATG5, MTRF1L, UROD, DDC, GNAO1, PROP1, SLC25A19, GINS4, HK2, BARHL2, DTL, MC2R, TBXT, STIP1, CDC7, PSMD7, TEAD4, KIRREL1, CNOT3, FEV,
ATP11A, RYR1, ZEB2, CENPU, ABCA1, ABI1, VAC14, APLP2, RBBP6, HIF1A, PPP2CA, PIAS1, RELN, ZNF48, GAS1, ARHGAP1, TOP1, NCOR2, DYNLL1, FGFR3, TTYH1, ODF2, CSE1L, SCNN1A, EDC4,
EFNA5, SLC39A4, HYAL2, MAD2L2, SENP1, TMEM107, DNAAF4, SESTD1, USP22, DNMT1, AFG3L2, PNO1, MIR205, ALAS1, TAF10, WASF1, RCE1, TCF15, MTMR2, CTBP1, MYT1, F3, IKBKG, BSND, CDH1,
WNT3, IGF1R, PAN2, KLF7, GREM1, AMN, PTBP2, ETS1, ENDOG, SCN1B, GTF2IRD1, DRAP1, FOXP4, ZMIZ1, COMMD3-BMI1, MTM1, POMT1, MYL11, CANX, CEBPA, PDXK, RNF7, USE1, MYBL2, CTNNA1,
ABCE1, PIK3CA, MECR, ORAI1, SNIP1, NANOG, C1QBP, MGAT1, PTS, CDH2, AKAP13, SLC37A4, HERC2, PHF14, ITGA3, PLK4, DAB1, ITGA5, PHGDH, FBXO11, TLE3, CBS, GATA2, HOXA3, CMIP,
KCNQ3, PLCG1, NFE2, GGCX, PNPLA6, DBH, PPP2R5D, GATA6, DNM3OS, POFUT2, FMN1, MORC3, RAPGEF1, GDF1, FOXH1, FOXP3, ALX1, MTHFS, BRAF, RPGRIP1L, UBE2L3, DNAJB6, AMT, LSM10, BCL6,
THOC1, UBR3, DHX29, TRA2B, MORF4L1, NEDD4L, PKNOX1, ATR, PPARGC1B, CHRD, CUX1, NMNAT2, HNRNPU, MAPK8IP1, WDR55, NR2F1, CLNS1A, SPINT2, ZRANB2, NAMPT, MTF1, ITGB4, SPR, MCM3, SDCCAG8,
EVX1, SPNS1, SFTPA1, GATC, PHF21A, ZIC5, TACC3, CRIM1, GALNT1, NEUROG2, TMEM100, NOVA1, EGR3, TFAP2A, POU4F1, NEK8, SOSTDC1, UBE2N, STX1B, ERBB3, TMED10, COPS2, LZTR1, PAFAH1B1, EXT2,
SIN3B, EIF4E2, BAG6, FGFR2, SEC63, IKZF1, ITSN1, HOXC4, KIF1A, UQCRFS1, DDX21, HAP1, PTEN, VAMP2, WAPL, HNRNPL, PCSK6, UBP1, BMPR1A, CFTR, SLC18A2, FERMT2, AP3B1, HIP1, MIA3,
HOXB3, SOX11, SNAI2, WRN, C1GALT1C1, POLG, RUNX3, NEUROD1, MRTFA, MAB21L2, FES, MDN1, RUNX1, NME1, RARA, WDR48, POU2F1, MYH6, ALG13, SNAI1, FKRP, MYF6, SLC27A4, SCN8A, ADRM1,
ILF2, FBXL20, SRSF10, ADD1, ARMH3, LMNA, TRAIP, SOX6, HES1, ZBTB18, PKD2, WASL, DPPA4, CCNA2, SMO, DNM1, HDAC2, NPR3, CRADD, EBF3, EPHA3, HEG1, CYP17A1, NMNAT1, CAMLG,
PTGER4, PTPRJ, ARID1A, RIMS1, SREBF1, KITLG, SUPT3H, ZFHX3, ATP1A1, TFAM, SOCS1, UOX, RAB23, SNAPC4, NCOA6, NKX2-5, DNA2, PAM, FOLR1, TNNT3, OSR1, RAPSN, FZR1, PRKCSH, PITX2,
ITGB1, JUP, MARCKS, KIT, TRAF3, DDX5, RPL38, MSX1, IFT172, GTF3C1, CPAP, XIRP2, RNF31, ADCYAP1R1, PDCD10, APEX1, GRIA2, GRHL3, PARVA, STAR, COL27A1, PSPH, HDAC7, ACD, METAP2,
GPR161, DOCK1, RAE1, NCDN, PBX1, AMER1, FLNC, SRC, GNA13, TRIP11, CYS1, PAX3, BCL11A, OPTN, MTR, EIF2AK4, SLC6A9, IHH, RFX3, LMAN1, CENPC, PFDN2, VCAN, TET1, NRK,
CCBE1, SPINT1, GLI3, HEXIM1, DMBX1, SCG5, OTULIN, PON3, SRSF7, ZMPSTE24, CHD7, ELL, MRTFB, KHDRBS1, ANK3, APH1A, VCP, MEX3C, ITGA4, ANK2, CNGB1, SPOUT1, XRCC1, PLVAP, RCOR1,
INTS1, LIG3, FRRS1, RIPPLY3, GRIN1, NCALD, FOS, HOXB2, NALCN, GTF3C5, SLC20A1, PEG10, FASN, UCHL5, ZIC1, RTEL1, LRP5, PHB2, AQP11, NOS3, ATPAF2, SOX4, GFRA1, FOXP1, AFDN,
PEX11B, FGF10, DEGS1, EBF2, VIPR1, ZEB1, NIP7, MYCBP2, XAB2, OXCT1, INTU, PSIP1, NHP2, MLH1, ATE1, DYNC1H1, GABBR1, ITGA8, LEMD3, PHOX2A, PRMT1, MDM4, B4GALT5, JAK2, DICER1,
RXRB, KALRN, PKDCC, MYH9, RNF2, JARID2, TRO, CHRNA7, PRC1, CASP9, ZIC4, ERCC3, EIF2AK3, STIM1, LRP2, NKX2-1, INCENP, PITX1, CDCA8, TRIP13, FZD5, CACNB2, TGFB2, NFYA, B3GALNT1,
SEL1L, RSPO3, LHX3, TRRAP, PRDM16, FEN1, GCLC, CC2D2A, ARID3B, PIKFYVE, TRAF6, GNB1L, SLC4A1, NOG, FLRT3, MTTP, CIT, CELF1, RHOT1, NFATC3, CCDC86, PLPP3, BCOR, MCM10, ATP1A2,
MAGEL2, KAT5, NR4A2, ISLR2, MAP2K4, TELO2, NHERF1, ALX3, TCF3, LARGE1, AFF1, SCN2A, PAX2, STRAP, KRT16, PPM1D, RECQL4, ERF, FTO, TK2, RIPK1, KCNJ10, ANGPT2, SULF2, COQ7,
KCNK5, PPP1R14C, FAM20B, UBC, INSM1, MTAP, TNKS2, CACNA2D2, GAMT, PHIP, LIFR, MNAT1, FGG, CHD8, ADGRB1, CPS1, DYNLRB1, CC2D1A, MBD4, TXNRD1, FAF1, NOA1, TPT1, TWIST2, SIL1,
ZFP36L2, HMGCR, ZZZ3, XYLT1, NPHS1, THRA, AGPAT3, CRPPA, TIA1, ACACA, PSAP, KIF26A, BMP5, CCDC134, DGCR8, FENDRR, TNFAIP3, NTF3, TSC2, DACH1, NTN1, CAPN2, NEDD4, TMSB4X, PHF5A,
EIF2B2, CCDC40, MOCS1, ASS1, ABL1, ATF5, LMTK2, NR5A2, RXRA, ADAM22, HHEX, RNF111, ARPC2, GNB3, COL5A1, ITGB8, NELL1, FBXW7, SP8, PITPNB, AVPR2, CACNA1S, BCAT2, TWSG1, TRIO,
SLC32A1, PKHD1, UNC5C, F2RL1, NDUFA13, CSNK1D, AP2M1, GPRC5B, ANGPTL4, BSG, FBL, FOXP2, HLA-DOA, SCUBE1, ERCC1, CRK, USO1, PLP1, CA4, MYH10, SNRPN, SLC2A9, ELN, SETD1A, HTR2C,
NLE1, AIFM1, PCSK5, CUL7, GRIP1, PTK2, PCGF2, SPEF2, SYT5, CLDN1, WNT5A, CABIN1, TIE1, ALOXE3, CSF2, PDS5B, PPP1R15B, TAB2, PKP2, FOXF2, MAP2K5, TF, LGR4, TRPS1, SLC6A5,
ACVR1, HTT, DPH2, KIF16B, FKTN, PLOD3, GLRA1, MAEA, YWHAE, XPA, ABCA12, SSBP2, POFUT1, SLC2A2, MADD, CDON, ARAF, KIF7, LAMA5, NDUFA5, ATG9A, SNF8, LAMB3, TINF2, CSF1R,
THOC5, ID4, HDAC1, WNT3A, CELF4, FN1, XRCC2, SLC18A3, SLC9A1, KIF19, SPTLC2, HAND2, FKBP4, HTR4, MAP2K1, TERF2IP, POLR2A, SPTAN1, RALGAPB, DIO3, TBX2, DCTN1, HOXC8, LRP1B, ADAMTS9,
SUCO, BBS4, PALLD, RASSF9, CITED1, OVOL1, SIX3, TBP, RBL1, ATP6V0C, NAT10, MAP6, DROSHA, PFAS, RASA1, RYR2, COL17A1, IFT27, TMEM67, PNPT1, ATF2, PIK3C3, KMT2B, GIGYF2, SHOX2,
MCM9, CYFIP1, CASP3, TMEM98, SEMA4C, SCNN1B, GBA1, CDK2, INTS12, SMN1, LAMTOR1, SYK, SHH, KPNB1, NCOA3, BLMH, COPS3, VEGFA, LRP4, UBE2A, BCL2, ITGA6, FERMT3, UTF1, NFKBIZ,
CNOT9, GAB1, SLC4A2, MECP2, POLR3F, INPP5E, BRCA2, LTBP1, CIC, CCDC137, MEF2C, MCM4, PCYT1A, CASK, NFATC1, TUBB3, ETV6, DSC3, CACNA1B, DEFB1, PNN, STXBP5, VPS26A, AMBRA1, SDHD,
CDC25A, SSB, SHOC2, EP400, CSNK1A1, NSD1, HAS2, ATMIN, SOX18, TBR1, SLC16A1, GLG1, ASPA, HMX2, COMMD1, COP1, USP8, VPS72, L3MBTL2, BTF3, FSTL1, DOT1L, POR, BRCA1, MTHFD1L,
DPAGT1, SLC5A3, RTL1, FLCN, LIG4, RLF, DHCR24, SMARCB1, RPAP2, ATG7, ZFAT, HMX1, UNCX, MYMK, PRKCH, DZIP3, ACAN, NCF4, PIP5K1C, HNF1A, BCL10, RPTOR, UXS1, SLC5A6, TBX1,
POU3F3, MAFG, ALG5, CHTF18, PIK3R4, CCM2, UBA6, ERVFRD-1, SUZ12, PAX6, TRIM33, ITPA, CNBP, FBN1, ATRX, BACE1, BHD, TIAL1, BRD1, SH3PXD2B, NOTCH1, ITGA9, ROR2, TP73, SPRY4,
STX4, DKK1, HOXD3, GBF1, KLHL21, UBA5, COL4A1, EDARADD, POGLUT1, ZFPM1, STXBP1, AZIN1, SRGAP2, PHF2, DHRS7B, DLX6, IGF2R, ACLY, NR5A1, IFT25, PMP22, CYP11B1, RAD9A, GAP43, FOXN4,
EHMT2, INPPL1, BRD4, ZIC2, SH2D3C, MYCN, MYC, YAP1, WNT4, ZNF281, HIRA, PPP3R1, LATS1, EXT1, BDKRB2, DAXX, CRKL, GUSB, NEUROD4, FXR1, LHX1, ARID2, SIM2, DLX3, KRT1,
IFT20, SLC17A5, ALPG, FLVCR1, SZT2, PLA2G3, CDC45, E2F4, CITED2, NUP98, PPHLN1, PTPRS, KDM8, UBR2, PSMC4, HMOX1, RPL24, HLTF, TRIM28, PIK3CB, FH, TNNI3, PEX14, ASL, TJP2,
ALDH5A1, NPEPPS, TSHR, SCN4A, POLDIP2, SECISBP2, DDB1, ACE, ANGPT1, NCAPH2, F2R, COL5A2, LMX1A, INS, CD247, WWOX, FGF3, DONSON, SLC35A1, MTF2, MARK2, KDR, WNT7B, EP300, DCC,
SLC17A6, CBX1, FOXL2, F2, PTP4A3, ATAD3A, TYR, SNAP29, SDHC, AQP1, UPF1, AGRN, AP1M1, GRID2, SHB, KIFAP3, PINX1, VPS13D, CCNT2, FUZ, HOXB1, PKM, FLNA, HYDIN, SLC23A1,
LIN9, SIRT1, MAP1B, SNAPIN, PIAS4, MCM7, MGAT2, KIF14, HINFP, FBXL5, SHC1, MASTL, LBX1, SMOC1, AHCTF1, ANK1, MYO5A, KIDINS220, PAX7, NTRK1, CHST11, LGR5, STK11, CPSF3, CCN1,
DAB2, DRD5, LMX1B, CREBBP, MTOR, ATP2A2, COX17, NFKB1, HUS1, SS18, PROCR, TP53BP2, DMRT2, HAGLR, RGMB, PICALM, IFT38, STAT3, CELSR3, KDM6B, PTPN6, OGDH, HSP90AB1, UBA3, KRIT1,
REN, BAG1, EDN1, FOXF1, SMPD3, F9, COL2A1, ABCB10, SERPINC1, RRN3, UBE4B, ATP5F1A, VKORC1, PTBP1, LSM11, SIK3, SPTBN1, PLCB1, GNE, ROCK2, ELF5, HSPD1, ALDH1A2, RBBP8, SUCLA2,
GRHL2, SOS1, S1PR4, CHTOP, NEK7, RAD51B, ABHD5, B9D2, EXTL3, RBM15, GSN, GPD2, CSNK2B, AEBP2, KRT5, MTHFD1, ACTB, SSBP1, KDM4B, IMPA1, PHOX2B, CAPN5, KDM2B, SLC34A1, MET,
REST, SOCS3, TIMELESS, CD274, SKOR2, CYP26A1, TAX1BP1, CHGA, BARD1, ATP7B, AIP, ZNF394, LPL, LTBP4, BCAR1, RINT1, DVL3, TPI1, ECE1, SETD7, FGF16, TCF12, TRIOBP, HEY2, ZBTB7A,
DMBT1, PDGFC, GGA3, NOVA2, GGN, MKS1, LDHA, MAD1L1, LOX, UHRF1, TASP1, DSG4, LHX8, FNTB, PRKRA, SLX4, HHAT, ITGAV, CCDC174, DCHS1, PRDM1, NASP, KNL1, DERL1, GNAI2,
COL1A1, NR2C2, MAPK8IP3, STUB1, USP16, KLF2, LCP2, ITGA7, S1PR2, KIAA0586, XIST, BMP8B, TBC1D14, NACC1, SMAD1, SLC7A5, COL10A1, ARHGAP5, SLC4A7, HTR2B, PFKL, AIMP2, CDK1, MBD5, TSC1,
RAD51D, WDPCP, ARF6, RC3H2, TUBB2B, ECD, TGIF1, ILF3, MYOG, MAP3K3, FOXA2, IFT88, BARX1, HNF4A, LSR, RASIP1, DST, DNAJC24, NUAK1, ADAMTS1, CRLF1, TNRC6A, NGF, MLLT3, AEBP1,
PTGS1, ZNRF3, FARSA, SERPINB5, ATP6V0A4, LMNB1, KIF2A, ATXN2, SIM1, HSP90AA1, MED23, EI24, MBTD1, NF2, GFUS, LHX2, ISL1, CSK, SLC25A12, ELOA, PC, XRCC5, HBZ, IRS1, DSCAM,
MEF2A, LY6E, ACVRL1, RAI1, LCMT1, KIF1B, INVS, COPS8, PNPO, NRAS, DDX55, FERMT1, CHST14, GCM2, SEC23B, LPP, ITPR1, MMUT, COL12A1, MAPK1, SPDEF, MAPK7, KRT14, GIT1, PEX7,
PPM1F, RHBDF1, SFTPB, PPARGC1A, CAVIN1, WDR83, IVNS1ABP, AVIL, HP, TERF1, SPEN, EIF6, PHC1, WNT2, SCO1, TTBK2, CYLD, FANCD2, PATZ1, SLC30A4, KCNN2, COL1A2, EGFR, SPIC, NAGS,
DNMT3A, INKA1, HDHD2, BASP1, ZNF24, ACTL6A, SAFB, PPIA, BIRC6, LLGL2, GDF11, KIF11, NRF1, CECR2, DAG1, ONECUT1, LPAR1, KDF1, HECTD1, ERBB4, NDUFAF7, CBX3, WLS, SLC1A2, GGA1,
MAF, BICC1, PSMC3, PRPF3, JUN, NPAS3, MAP3K7, ARHGEF12, DRD1, PDGFB, TGFBR2, UBA2, HMBS, FOXO1, FOXG1, KMT2D, IFT52, WNT7A, NEUROG3, PBX3, KMT2E, TFEB, SRRT, CXCL14, NFIB,
COL11A1, RYBP, DNAH5, PPM1B, VPS35, MED21, CRB1, FTH1, TPH2, USP5, ERCC5, NRP1, PIGF, SUMO1, HSD17B7, KCTD10, CLEC16A, H2AZ1, NR4A3, PLEC, SNRNP200, PTPN9, TGFB3, GNB1, TMEM231,
HS6ST1, EWSR1, MAPKAP1, PTGS2, DLG1, HNRNPC, IL11RA, HELLS, CPB2, GMNN, RFX4, PAX9, CHRNG, PPP1R12A, GJB3, CTCF, SLC12A5, PCSK1, CFL1, NDST1, SMARCA4, FBXW8, PDS5A, CHAT, MTCH2,
PNP, CIAO3, BSCL2, S100A8, NELFB, CYCS, BMPER, FOXC2, TLN1, CST6, FRAS1, SPRY2, UBE2I, NR1D1, FOXJ1, CERS3, LSM4, NKX2-2, DAAM1, MAP3K1, SLC19A1, CBX5, UNC13A, SMARCC2, PDE4D,
CEBPG, AP1G1, HMGB1, TCTN1, TSHZ1, ADCY3, ATP7A, EDNRB, FBXO5, CDK2AP1, ATP1A3, CREB1, SBDS, SHISA2, BIRC5, REV3L, NRG1, XRCC4, NODAL, IKBKB, OXSR1, HSBP1, SEPTIN9, PTGIR, TBX15,
FLRT2, PCNA, PALB2, RAD54L2, PAK1IP1, PLAGL1, DISP1, GCGR, FOSL2, TSHZ2, ADRA2B, TOP3A, SETD5, ZNF274, ILK, SH2B1, PNPLA8, PBRM1, RIPK4, WDR36, HSPG2, MEIS1, UBE2Q1, CSRP3, EPAS1,
TPM3, SYVN1, SC5D, SPINK1, ADAM12, RHEB, WDR3, HSPA5, CDK4, MIS18A, SOCS7, KLF1, PPP1R13L, KRT6B, ZFX, ARFGEF2, RLN1, MYB, SPI1, PES1, NKX6-1, RBL2, ESCO2, RECK, DBX1,
NDUFS3, RC3H1, JMJD6, BYSL, FAM20C, CAPZB, PSENEN, LAMC1, GNAS, RPS20, ETV5, EFNB2, UNC45B, NFKBIA, COX15, MAP2K7, MBD3, P2RY4, TBX10, BAG3, TK1, MAP3K8, CTTN, ADCYAP1, ANXA7,
ARC, KDM6A, VGF, SLC12A2, MTA2, CRIPT, LIAS, BPTF, KRT10, HAUS3, E4F1, CDKN1C, GUCY1B1, MYL1, RIF1, SCN9A, GATA3, COPS6, RPIA, ASAH1, CIAPIN1, ASXL1, GAK, FGF8, ARHGAP18,
DARS2, RPN2, MYOCD, PITPNA, UBE3B, POMT2, G3BP1, HR, RACGAP1, FOXB1, PTPMT1, HHIP, ATG16L1, DAND5, MSMO1, DAP3, GLS, TBX20, BAZ1B, ARFRP1, PAX4, NDRG3, CBFB, SALL1, KLF5,
DLL1, PDGFRA, RFNG, HMX3, MED30, G3BP2, DHCR7, ANKRD11, EZH2, GINS1, FECH, LAMA3, SGPL1, PCDH10, MOSPD3, GRB2, GABRD, SAR1B, POU2F2, HCN4, RAD21, PEX13, NGFR, HEMK2, PLK2,
SLC8A1, COQ4, NR3C2, DYNC2LI1, PURA, FLNB, SNAP25, KDM7A, CHRNA4, LIG1, STXBP3, LAMA2, MED31, CALCRL, DLL4, FAT1, FBLN1, CRB2, EDN3, CKAP5, GLIS3, GATAD2A, LRP6, PIK3R1, GABRG2,
FZD2, MAML1, BRD7, PLAGL2, RIGI, TEAD1, SMAD2, PDLIM3, REV1, FXN, ESPL1, PHB1, UGCG, SLC5A7, GATA4, SLC11A2, OTX2, ALX4, PAX5, PPP1R3C, SIN3A, CASP8AP2, COG2, MBTPS1, CXCL12,
SENP2, YBX1, PITRM1, FOXE1, CSNK2A1, EOMES, TCIRG1, SP2, NPR2, MBOAT7, FGFRL1, RIPPLY2, TNS3, COL4A2, TAB1, IFT57, SPOP, RARS2, OLIG3, FRYL, PROX1, SCARB1, TCF7L1, LEFTY1, RELB,
NCAPH, ATAD5, PRMT3, FOXQ1, SATB2, ALAS2, USF2, NSD2, FST, ACTL6B, NPHS2, ARRDC3, PRKG1, ADAM10, BLM, VEZT, TET2, PLEKHA1, TSG101, LLGL1, CENPA, H3-3A, GCM1, CYP24A1, RBMS1,
TRPM7, YWHAQ, APRT, TFAP2B, EPOR, ZBTB17, MTFMT, MED12, DCAF1, KCNH2, GLCE, TXN, ADNP, ACVR2B, ECSIT, PRKACA, SOX7, FGF19, SLC40A1, GCK, NKX3-2, TOR1AIP1, COL19A1, QKI, MYL2,
CYFIP2, MDH1, TIMM23, LRPPRC, APOB, SLIRP, VSX2, ARNT2, SENP6, TRIP12, RPS19, FAM20A, KIF3A, SALL3, THBD, NF1, CCNB1, SLC4A4, NLK, DHRS3, SATB1, DMD, PRKCI, NBEA, SNX5,
KLF3, F7, CTBP2, MB, NR1D2, GABRA2, IGF2, AURKB, GLMN, BMP10, PLK1, CDS2, CENPE, MIB1, SMAD7, LAMB1, FGF18, PLCB4, NRBP1, TBX6, RDH10, TSIX, FYN, NLRP3, GBE1,
VIRMA, FZD3, COL7A1, HOXA13, TAF4, CAPRIN1, TRIM45, GYS1, RFX6, AFF4, SLC6A4, SOX10, GJB5, AURKA, ALDH1A3, C2CD3, CNTN1, GAPDH, ATOX1, EGR2, AKAP6, RAF1, ROBO2, TH, MEFV,
SOD2, RRAGA, WDR77, NAPA, FOXD3, AGO2, KAT8, OTC, MIXL1, EN1, NTRK2, SSR1, MN1, ARNT, CHUK, DCX, CDAN1, GTF2H5, TFPI, RNASEH2B, ALOX12B, RABGEF1, CBY1, FOXN1, ZPR1,
KIF22, NOC3L, LAMB2, RNASEH1, BBIP1, SLC35D1, CLP1, RIC8A, VAX1, BCL2L11, GSX2, CLEC1B, HSF2, IRF6, NEK1, DERL2, SSBP3, ELOVL1, POLB, USP14, PTPN11, RBPJ, BCL2L1, HS3ST1, TAF6,
RANBP9, HDAC8, VDAC1, TCEA1, PEX5, SV2A, CLIP3, BNC2, PDSS2, TMEM38B, MECOM, XPNPEP1, INPP5K, STK36, ACTA1, HCN2, TCF7L2, SERPIND1, PSMC1, CPT1A, MYF5, NOTO, SLC52A3, TUBG1, PTPN12,
HESX1, MAD2L1, ZNF830, UNC79, ROBO3, ARPC4, SHROOM3, FUT8, PLAC1, FEZF1, SYMPK, CAPNS1, PRKD1, POLR1E, RAD9B, SMYD1, AGPAT2, ACO1, PAK4, DYNC1I2, P4HA1, NKX2-3, SLC34A2, PROC, MED1,
KIF3B, EPCAM, MTERF4, SLC6A11, SURF1, CDH5, CHCHD3, CEBPB, POLE, TNFRSF11B, MDFI, MST1R, UGDH, EHMT1, GET3, SEH1L, HIKESHI, RICTOR, PTPN23, MITF, TOPBP1, CR1L, DNM1L, TRIM71, ASCL1,
TRAF4, DLL3, SRD5A3, TADA3, KDM1A, GSS, EYA1, PTK7, KISS1R, LTN1, INHBA, KIFBP, AXIN2, NABP2, EHBP1L1, MFN2, JAG2, WDTC1, RELA, PDLIM7, CNGA2, IPPK, EPC1, SLIT2, IFT122,
HDAC4, NDEL1, ACADL, GJA1, NUP85, DSP, SMARCAD1, PLCB3, CHAF1A, TCF4, HSD17B2, POMC, CBFA2T2, ZFPM2, CYP1A2, RPS7, ZNF423, ARPC3, CAPN7, TIMMDC1, HOXC13, GSC, SLC2A3, RAX, CHD2,
LGI1, HSP90B1, FOXC1, APC, MCM2, CIRSR, PTPN2, CDK5RAP2, RBM39, LMF1, SEC22B, PARG, LPIN1, ABCB7, RUNDC1, PMPCB, FREM2, HYOU1, SNAP23, EYA4, ACTC1, SERPINA1, VCAM1, ELAVL3, CACNB1,
G2E3, OS9, FNDC3B, NR6A1, PTGES3, CERT1, ECT2, SLC2A1, HSD11B2, VPS52, HAT1, RPA1, SYF2, MEGF8, RAD50, CBL, VEGFC, GJB2, GALC, TBX18, LRP1, LHX5, B9D1, ENPP2, SCRIB,
RANGAP1, ERG, PRMT5, SFN, LMO2, TLL1, RUNX1T1, PDPK1, ATF4, FOXL1, GLRB, CDSN, SUFU, SQLE, ATM, PRPF31, RND3, TEK, APLNR, DNAJA3, MAP3K4, RNASEH2C, SRF, SNX27, BCLAF1,
KCNQ5, TERC, MCM5, PTRH2, WNT1, KAT14, STAG1, G6PD, NSDHL, VPS33B, RAP1B, SEMA5A, HELT, IPO9, FLG, ARG1, CUL3, CHRNA3, CHORDC1, TXN2, DVL2, CXXC1, DBI, INSR, GAD1,
ADAR, IPMK, PPM1K, TLX3, WASHC1, CLCN7, SIX1, DEAF1, RARS1, PROS1, WNT9B, CYP7A1, POP4, CALCR, ERN1, DNMT3L, FAH, CDC50A, KLF4, TANC2, SF3A1, LMNB2, ERC1, AGT, SP3,
NDUFV2, RB1, EGLN1, HPGD, TRAF2, FIGN, ABCA3, GGA2, SEMA3A, SOX17, EARS2, LAMC2, DNASE2, SIX2, JADE1, RGS4, POU5F1, NUP133, ADGRA2, ARL3, ZFAND5, LUZP1, SAP130, ANAPC2, ITGB3,
GLRX3, PYGO2, RAD51C, MYH11, GRB10, ZNF385A, WFS1, CTDNEP1, FOXM1, NRP2, DMAP1, L3MBTL3, FKBP8, RPL27A, NUMA1, VANGL2, GABRA1, GPI, VPS41, CUBN, SF3B1, LHX4, SOX2, PPP1R10, NMT1,
RPL29, KIF5B, GPR107, SPEG, PI4KA, ZNF335, TGFB1, PPRC1, FOSL1, SETD1B, SMG6, TAL1, CSRNP1, TFRC, KAT7, MTHFD2, NUP62, RUNX2, NTRK3, IGF1, ADAM17, CCN2, CCDC47, DNAJC6, HS2ST1,
NXN, APAF1, ELOVL4, BCL11B, RGS10, S1PR1, NES, HDAC3, PAX8, SP1, TOP2B, SOX5, TMED2, SMTN, COMMD10, DBT, DDX20, SNX13, SLC30A1, FRS2, EPHB4, NPPC, TFAP2C, EXOC4, POLD1,
SP4, ATN1, DCLRE1B, LBR, POU3F1, OCA2, KRT4, EDNRA, TGM1, EFEMP2, RAB5C, TIPARP, PDX1, CDC73, ATP2B1, BAHCC1, SRSF1, KCNQ2, CXADR, HES7, UBR5, ZFP42, OLIG2, EEF1E1, PGAP1,
PTF1A, HSF1, PRKDC, PPP4C, GABPB1, HUWE1, TRPM6, DLX5, LAMA4, ADCY7, XBP1, AQP2, GTF2A1, CALD1, FOXI3, SKIL, SRSF2, SOX9, MRC1, MTBP, EDAR, ISL2, CYP11A1, F11R, PIGA,
KCNA2, KCNJ2, TBX5, GTF2I, NRXN2, KMT2A, ACADM, THAP11, PPME1, ELF3, IGF2BP1, TMPRSS6, CARD10, TULP3, KIF5A, SP7, AMOT, A1CF, DDX51, CXCR4, AKT1, KRT19, SPINK5, PCYT2, MAPK6,
UBR4, LTBP2, MGRN1, DHX36, ARID3A, VAV1, SLC25A20, CPVL, KEAP1, FGFR1, AMD1, SELENOP, OAT, TRUB2, HAPLN1, APOH, PPP1R8, NUP50, ARF4, ARHGAP35, KMT5B, MCM3AP, FGF9, SLC25A37, DLG4,
LMO4, TNPO3, DBNL, SUDS3, MESP1, LGI4, ACTG1, OPA3, ASH2L, ADGRL2, CRIPTO, SYNGAP1, CFLAR, TTC8, WNT9A, CDO1, CHMP5, BBS1, RYK, SRSF3, PTPRB, CDC42, NFAT5, DGAT2, SGO1,
FURIN, WNK1, LEF1, FLI1, ENO1, MLLT1, SYT1, GATA1, TFDP1, IL6ST, TARDBP, NUBP1, GLUL, UBAP1, NPLOC4, PSEN1, PPM1G, TOMM5, SEMA3C, CHKA, COL3A1, CDK8, CHRNA1, IFT140, TAPT1,
MRE11, SBF1, KAT2A, PLRG1, RGPD1, COPG1, LEFTY2, DYRK1A, NUSAP1, WT1, CRB3, CNN1, TLX2, HPS1, KAT6B, ATP2A1, ROR1, POU3F2, EPB41L5, BMP2, DNAAF2, SMARCA5, RB1CC1, TAF7, TFAP4,
RTF1, RNF4, INPP5A, ARHGEF18, VPS53, MUS81, SPTA1, HOXB4, CREB3L2, HBEGF, ZIC3, NPHP3, SALL4, NBN, PLPPR4, OSR2, BMP7, GADD45GIP1, TAF8, RTTN, E2F3, FUS, PARP1, ARX, PPP2R1A,
COPS5, PLXND1, PEX2, SLC3A2, PEG3, EPO, DGKD, BUB1B, DSG2, TFCP2L1, PERP, HADHA, DUSP9, GPX4, WTAP, MYL7, C19orf67, RAC1, UBE3A, ATP2C1, DNMT3B, GNL3, CSF1, L1CAM, BDNF,
SUMF1, ADA, HNF1B, SCN3A, LAMA1, TP63, CDK5, NEUROG1, NUMB, TMEM14C, FLII, TTL, SEC24D, BICRAL, SLC35C1, GABPA, CLPS, PXN, MARCKSL1, NFIA, F5, GNPNAT1, SYNE1, B3GNT5, SLCO2A1,
DNAJC17, PDE2A, CNTFR, SLC26A3, GARS1, ELP1, NPM1, SBNO2, VPS54, PSMD4, UNC5B, DHX9, NEK9, ACVR1B, ARID4B, GABRB3, DIAPH3, PEPD, MARK3, SERP1, LARP7, HSD17B4, AKIRIN2, ADK, CCNK,
PTH1R, CHMP4B, KDM5A, AHI1, LHX6, GRIN2B, PTCH1, SMC3, HIC1, TEAD2, PGM3, EIF4G2, ZFP57, ELK3, NDUFB8, LIF, AXIN1, MAGI2, VAMP1, UFL1, ERI1, INHBB, ADM, SLC7A1, RTN4,
NSRP1, SAV1, FBXO45, HSD17B12, AGPS, RAD17, SREBF2, POLR1B, ADAM19, CIMAP3, NCSTN, DLK1, WASF2, XIAP, TWNK
